# negative regulation of prostatic bud formation

Organism: Sus scrofa
Source: Gene Ontology annotations
Aspect: biological process
Evidence codes: IEA electronic annotation

Any process that decreases the rate, frequency, or extent of prostatic bud formation, the morphogenetic process in which a region of the fetal urogenital sinus epithelium is specified to become the prostate, resulting in prostate bud outgrowth.

Genes annotated directly (1):
- SULF1 (sulfatase 1): involved in, IEA

Identifier: GO:0060686
Parent terms: is a regulation of prostatic bud formation; is a negative regulation of morphogenesis of an epithelium; is a negative regulation of reproductive process
Regulates: negatively regulates prostatic bud formation
